# Nfe2 (nuclear factor, erythroid derived 2)

Organism: Mus musculus
Source: TransmiR v3, ChIP-seq

Level 1: binding at a predicted promoter (35):
- mmu-mir-101c
- mmu-mir-12199
- mmu-mir-135b
- mmu-mir-138-2
- mmu-mir-150
- mmu-mir-187
- mmu-mir-1942
- mmu-mir-1956
- mmu-mir-1963
- mmu-mir-219c
- mmu-mir-3059
- mmu-mir-3064
- mmu-mir-3083b
- mmu-mir-3968
- mmu-mir-3971
- mmu-mir-511
- mmu-mir-5623
- mmu-mir-5627
- mmu-mir-6347
- mmu-mir-6360
- mmu-mir-6391
- mmu-mir-6546
- mmu-mir-671
- mmu-mir-6936
- mmu-mir-6961
- mmu-mir-6996
- mmu-mir-7023
- mmu-mir-7040
- mmu-mir-7077
- mmu-mir-7078
- mmu-mir-7115
- mmu-mir-7212
- mmu-mir-7226
- mmu-mir-760
- mmu-mir-7678

Level 2: binding at a promoter supported by high-throughput data (4):
mmu-mir-761, mmu-mir-22, mmu-mir-324, mmu-mir-664
